Organism: Homo sapiens
Source: DSigDB
Evidence: text mining of abstracts

Genes named with it (61):
- IFNG (interferon gamma): PMID 20406639, 20621290, 20621290, 20070238, 23153925
- CYP2B6 (cytochrome P450 family 2 subfamily B member 6): PMID 23419139, 20443640, 24460184, 20565450, 19823875, 24350712
- IRF4 (interferon regulatory factor 4): PMID 21860026, 22966948, 21389327, 21389327, 22552008
- CYP2C8 (cytochrome P450 family 2 subfamily C member 8): PMID 22382316, 21638302, 20684753, 20684753, 21106711, 20038957
- JAK2 (Janus kinase 2): PMID 22829071, 22668122, 20739725, 23279849, 22180010, 21816954
- SH3PXD2A (SH3 and PX domains 2A): PMID 22021371, 23995858, 21900193, 23255556, 25022063, 21399865
- IRF6 (interferon regulatory factor 6): PMID 21315710, 20837031, 22770990, 19926820, 20124009
- CYGB (cytoglobin): PMID 22382316, 23165864, 20030690, 23419139, 20684753, 24460184
- CRBN (cereblon): PMID 21241746, 24434206, 23233657, 22422151, 21207098, 21207098
- MYOM2 (myomesin 2): PMID 20805676, 21890654, 21921444, 23975678, 23196469, 21301037
- IFNA17 (interferon alpha 17): PMID 19880501, 20346742, 23286820, 22463096, 22348220, 20845613
- MMEL1 (membrane metalloendopeptidase like 1): PMID 22772968, 22772968, 24030118, 24030118, 23456539
- TRAPPC9 (trafficking protein particle complex subunit 9): PMID 20544693, 24991341, 21575928, 22671929, 22271810, 22188921
- SETD2 (SET domain containing 2, histone lysine methyltransferase): PMID 22098296, 21955427, 24219762, 21685944, 20022538
- PCNA (proliferating cell nuclear antigen): PMID 20029164, 21614166, 24604959, 24715184, 21172343
- GCK (glucokinase): PMID 21106727, 23235972, 24769540, 23511791, 20052472, 20308663
- ICAM1 (intercellular adhesion molecule 1): PMID 21693319, 23404341, 21315710, 20601373, 22353811, 20438868
- TNF (tumor necrosis factor): PMID 20034801, 24361040, 23739149, 21215621, 20406639, 19277912
- FOXP3 (forkhead box P3): PMID 21146215, 23447383, 23572226, 22527432, 22949932, 24779222
- CD8A (CD8 subunit alpha): PMID 23142220, 22174554, 22217345, 20376900, 22949932
- MTOR (mechanistic target of rapamycin kinase): PMID 21044939, 24178346, 20618339, 23717811, 22726546
- PR@: PMID 22346253, 20223731, 21437586, 23892921, 20496998, 20575036
- CSF3 (colony stimulating factor 3): PMID 23233155, 24732093, 23334269, 23253719, 20637882, 22701493
- IFT46 (intraflagellar transport 46): PMID 22883339, 22883339, 21955427, 21955427, 24219762, 24219762
- CASP3 (caspase 3): PMID 22997553, 22717623, 19713194, 21047686, 21850367, 20705061
- BCL2L1 (BCL2 like 1): PMID 21816954, 19937797, 20720018, 21506956, 20068065, 20880395
- ALB (albumin): PMID 19767634, 24273190, 21628408, 20518367, 20438868, 24118365
- IL6 (interleukin 6): PMID 21215621, 21277908, 21277908, 22710762, 21277098, 21511336
- SDC1 (syndecan 1): PMID 24286313, 24003167, 24003167, 22670629, 21389327, 21321360
- IL1B (interleukin 1 beta): PMID 21347685, 21883476, 20070238, 20070238, 20823570
- DDR2 (discoidin domain receptor tyrosine kinase 2): PMID 23136329, 22268628, 23720580, 22329352, 24210217, 20514624
- PLXNA3 (plexin A3): PMID 19995858, 23985261, 24281461, 22134838, 21681114
- YWHAG (tyrosine 3-monooxygenase/tryptophan 5-monooxygenase activation protein gamma): PMID 22180010, 22180010, 22180010, 20573398, 20573398
- VEGFA (vascular endothelial growth factor A): PMID 21788198, 22843924, 20190484, 21539454, 23739149, 21693319
- ISYNA1 (inositol-3-phosphate synthase 1): PMID 23404341, 20514789, 21437599, 21400110, 22101361, 19926820
- IL10 (interleukin 10): PMID 22710762, 21511336, 21276247, 20399910, 24931258, 22770990
- EPHB2 (EPH receptor B2): PMID 19815837, 22110196, 23534949, 20600853, 20709454
- COX8C (cytochrome c oxidase subunit 8C): PMID 21389327, 23279849, 21816954, 19937797, 20720018, 20720018
- OPTN (optineurin): PMID 22710762, 23447383, 23447383, 24859059, 22239529, 22310088
- TP53 (tumor protein p53): PMID 21961181, 21824051, 20878126, 23668200, 20544694, 20525221
- NFKB1 (nuclear factor kappa B subunit 1): PMID 20039400, 21046104, 21883476, 19926820, 20382589
- FGF13 (fibroblast growth factor 13): PMID 22843924, 24692723, 24692723, 25053990, 22098296, 21277098
- LDHA (lactate dehydrogenase A): PMID 22961993, 20620488, 23087795, 21628408, 20819488, 20739955
- ABCA1 (ATP binding cassette subfamily A member 1): PMID 23434428, 23500539, 23500539, 20618339, 24530998, 20709454
- TAOK1 (TAO kinase 1): PMID 21702058, 23510834, 21046104, 21925494, 21820422, 21506956
- CYREN (cell cycle regulator of NHEJ): PMID 21870118, 20959369, 21688087, 22463096, 21905782, 23256832
- INS (insulin): PMID 23374145, 24754268, 22277195, 19751816, 20088867, 22901832
- CD34 (CD34 molecule): PMID 20223731, 24732093, 23334269, 20562926, 23603914, 21789621
- STAT3 (signal transducer and activator of transcription 3): PMID 23722461, 23279849, 23279849, 22838736, 21816954, 19937797
- MPO (myeloperoxidase): PMID 22705333, 22348574, 24533726, 21941940, 21400110, 22101361
- IL2 (interleukin 2): PMID 22710762, 21130040, 20621290, 20346742, 20123041, 20514789
- PPARG (peroxisome proliferator activated receptor gamma): PMID 21211317, 21511336, 22705333, 22488443, 21999626, 21685944
- MAF (MAF bZIP transcription factor): PMID 21350059, 24210217, 20124509, 21399865, 23288641
- HBB (hemoglobin subunit beta): PMID 24346800, 21784047, 20072152, 21536862, 21849111, 21720994
- CD4 (CD4 molecule): PMID 22174554, 23071717, 21188228, 20376900, 24187103, 22508770
- CTD (Coats disease): PMID 23233155, 20627385, 21207214, 23094815, 22498739, 22911342
- MCL1 (MCL1 apoptosis regulator, BCL2 family member): PMID 22772968, 22838736, 22239010, 21816954, 21506956, 20880395
- ELF3 (E74 like ETS transcription factor 3): PMID 22613332, 21820422, 19937797, 21344490, 21506956, 20880395
- CBLL2 (Cbl proto-oncogene like 2): PMID 24840055, 25016816, 20223979, 22348778, 25043012, 22003441
- AKR1B1 (aldo-keto reductase family 1 member B): PMID 23442293, 20014358, 23480866, 20022854, 22831161
- BCL2 (BCL2 apoptosis regulator): PMID 22710762, 21047686, 20705061, 24739012, 20618339, 21816954

Compound: thalidomide
